GO term: establishment of left/right asymmetry
Species: Bos taurus
Database: Gene Ontology annotations
Description: The initial formation of the type asymmetry in an organism's body plan or part of an organism with respect to the left and right halves.
Identifier: GO:0061966
Parent terms: is a determination of left/right symmetry
Aspect: biological process
Evidence codes: IEA electronic annotation; ISS sequence or structural similarity

Genes annotated directly (4):
- CFAP45 (cilia and flagella associated protein 45): involved in, IEA
- CFAP52 (cilia and flagella associated protein 52): involved in, IEA
- ENKUR (enkurin, TRPC channel interacting protein): involved in, IEA
- PIERCE1 (piercer of microtubule wall 1): involved in, ISS; IEA
